GO term: Fc receptor mediated stimulatory signaling pathway
Species: Mus musculus
Database: Gene Ontology annotations
Description: The series of molecular signals generated as a consequence of a the binding of the Fc portion of an immunoglobulin by an Fc receptor capable of activating or perpetuating an immune response. The Fc portion of an immunoglobulin is its C-terminal constant region.
Identifier: GO:0002431
Synonyms: Fc receptor mediated stimulatory signalling pathway; Fc-receptor mediated stimulatory signaling pathway
Parent terms: is a immune response-activating cell surface receptor signaling pathway
Child terms with annotated genes: Fc-gamma receptor signaling pathway involved in phagocytosis (4); positive regulation of mast cell activation by Fc-epsilon receptor signaling pathway (1)
Aspect: biological process
Evidence codes: IBA biological aspect of ancestor; IMP mutant phenotype

Genes annotated directly (2):
- Fcer1g (Fc receptor, IgE, high affinity I, gamma polypeptide): acts upstream of or within, IMP (occurs in mast cell) PMID:14764707
- Lyn (Lyn proto-oncogene, Src family tyrosine kinase): involved in, IMP PMID:16272347; IBA

Further genes annotated to more specific terms (5):
- Fcer2a (Fc receptor, IgE, low affinity II, alpha polypeptide)
- Ifng (interferon gamma)
- Myo1g (myosin IG)
- Nos2 (nitric oxide synthase 2, inducible)
- Nr4a3 (nuclear receptor subfamily 4, group A, member 3)
